# superpathway of tryptophan utilization Homo sapiens PWY66-401

Organism: Homo sapiens
Source: Enrichr library HumanCyc 2016
Set type: genes taking part in a curated pathway
Resource: http://humancyc.org/

Genes (38):
NMNAT3, AANAT, SULT1A3, DHTKD1, HAAO, KMO, ASMT, IDO1, MAOA, CYP2C19, KYNU, MAOB, QPRT, CYP2S1, CYP2A6, CYP2U1, ALDH3A2, ADH6, CYP1A2, SULT1A2, DDC, CYP4X1, TPH1, SULT1A1, UGT2B11,
POR, TPH2, CYP1B1, NADSYN1, NMNAT2, AKR1A1, NMNAT1, TDO2, ALDH2, ADH1B, ACMSD, IDO2, AFMID
